Gene set: KEGG_GLYOXYLATE_AND_DICARBOXYLATE_METABOLISM
Species: Homo sapiens
Database: MSigDB 2026.2.Hs, KEGG legacy pathways
Description: Glyoxylate and dicarboxylate metabolism
Exact source: hsa00630

Members (16):
GRHPR, MDH1, MTHFD2, ACO1, PGP, HAO2, GLYCTK, MTHFD2L, AFMID, HYI, MTHFD1, ACO2, MDH2, HAO1, MTHFD1L, CS
